PHENELZINE SULFATE
Homo sapiens, Harmonizome dataset DGIdb Drug Targets 2026

Link: https://dgidb.org/results?searchType=drug&searchTerms=PHENELZINE SULFATE
Set type: drug
Association: protein-drug associations by data aggregation and curation
Measurement: association by data aggregation

Genes (7):
- GFER (growth factor, augmenter of liver regeneration)
- MAOB (monoamine oxidase B)
- MAOA (monoamine oxidase A)
- KDM4A (lysine demethylase 4A)
- EHMT2 (euchromatic histone lysine methyltransferase 2)
- CYP3A4 (cytochrome P450 family 3 subfamily A member 4)
- AR (androgen receptor)
